Transcription factor: Dmbx1 (diencephalon/mesencephalon homeobox 1)
Species: Mus musculus
Database: TFLink, small-scale evidence

Targets (3):
- Crx (cone-rod homeobox): inferred by curator [TRRUST]; PMID 12055180, 29087512
- Otx2 (orthodenticle homeobox 2): inferred by curator [TRRUST]; PMID 12055180, 29087512
- Otx1 (orthodenticle homeobox 1): inferred by curator [TRRUST]; PMID 12055180, 29087512
